# Golgi calcium ion homeostasis

Organism: Caenorhabditis elegans
Source: Gene Ontology annotations
Aspect: biological process
Evidence codes: IBA biological aspect of ancestor

Any process involved in the maintenance of an internal steady state of calcium ions within the Golgi apparatus of a cell or between the Golgi and its surroundings.

Genes annotated directly (1):
- Y54F10AL.1 (GDT1 family protein): involved in, IBA

Identifier: GO:0032468
Synonyms: calcium ion homeostasis in Golgi; Golgi calcium ion concentration regulation; regulation of calcium ion concentration in Golgi; regulation of Golgi calcium ion concentration
Parent terms: is a intracellular calcium ion homeostasis
